# TG(18:2(9Z,12Z)/14:1(9Z)/20:2n6)

Organism: Homo sapiens
Source: Harmonizome dataset HMDB Metabolites of Enzymes
Set type: metabolite
Association: protein-metabolite associations by manual literature curation
Measurement: association by literature curation

Genes (34):
CETP, LIPG, LIPC, APOA1, SLC27A1, DGAT2, CPT1B, APOE, MOGAT2, LIPE, CPT1A, PNLIP, APOA5, P4HB, MOGAT1, LIPA, LPL, MGLL, APOB, MTTP, CES1, LIPF, PNLIPRP1, APOC3, DGAT1,
PNLIPRP2, PNPLA4, PLB1, CPT2, CEL, PNPLA3, CD36, MOGAT3, APOA4

Link: http://www.hmdb.ca/metabolites/HMDB52503
